LINC00461
Homo sapiens, miEAA, NPInter mature

microRNAs (46):
hsa-miR-126-5p, hsa-miR-1283, hsa-miR-145-3p, hsa-miR-204-3p, hsa-miR-218-2-3p, hsa-miR-224-5p, hsa-miR-25-3p, hsa-miR-27b-3p, hsa-miR-3145-3p, hsa-miR-3190-3p, hsa-miR-335-3p, hsa-miR-33a-3p, hsa-miR-34a-3p, hsa-miR-34c-5p, hsa-miR-361-3p, hsa-miR-3617-3p, hsa-miR-3618, hsa-miR-3646, hsa-miR-3672, hsa-miR-3682-5p, hsa-miR-370-3p, hsa-miR-4477b, hsa-miR-449a, hsa-miR-449b-3p, hsa-miR-4646-5p,
hsa-miR-4650-3p, hsa-miR-4661-5p, hsa-miR-4662a-3p, hsa-miR-4696, hsa-miR-4708-5p, hsa-miR-4716-3p, hsa-miR-488-3p, hsa-miR-497-3p, hsa-miR-5196-3p, hsa-miR-524-5p, hsa-miR-545-3p, hsa-miR-548aa, hsa-miR-548c-3p, hsa-miR-548p, hsa-miR-548t-3p, hsa-miR-670-5p, hsa-miR-6884-5p, hsa-miR-7-2-3p, hsa-miR-744-3p, hsa-miR-767-3p, hsa-miR-9-5p
